GOBP_REGULATION_OF_CHOLESTEROL_METABOLIC_PROCESS
Homo sapiens, MSigDB 2026.2.Hs, GO biological process

regulation of cholesterol metabolic process

Exact source: GO:0090181

Members (53):
- MARCHF6 (membrane associated ring-CH-type finger 6)
- ACADL (acyl-CoA dehydrogenase long chain)
- CYP7A1 (cytochrome P450 family 7 subfamily A member 1)
- MIR27A (microRNA 27a)
- APOA1 (apolipoprotein A1)
- GPR146 (G protein-coupled receptor 146)
- CHLSN (cholesin)
- MIR96 (microRNA 96)
- CH25H (cholesterol 25-hydroxylase)
- MIR98 (microRNA 98)
- PRKAA1 (protein kinase AMP-activated catalytic subunit alpha 1)
- ERLIN2 (ER lipid raft associated 2)
- MBTPS1 (membrane bound transcription factor peptidase, site 1)
- PRKACA (protein kinase cAMP-activated catalytic subunit alpha)
- LDLR (low density lipoprotein receptor)
- ERLIN1 (ER lipid raft associated 1)
- APOE (apolipoprotein E)
- MIR185 (microRNA 185)
- AQP8 (aquaporin 8)
- PAQR3 (progestin and adipoQ receptor family member 3)
- MIR548P (microRNA 548p)
- CES1 (carboxylesterase 1)
- DGAT2 (diacylglycerol O-acyltransferase 2)
- TTC39B (tetratricopeptide repeat domain 39B)
- GNB3 (G protein subunit beta 3)
- INSIG1 (insulin induced gene 1)
- ABCG1 (ATP binding cassette subfamily G member 1)
- FGF1 (fibroblast growth factor 1)
- LDLRAP1 (low density lipoprotein receptor adaptor protein 1)
- QKI (QKI, KH domain containing RNA binding)
- MIR182 (microRNA 182)
- SCAP (SREBF chaperone)
- ACADVL (acyl-CoA dehydrogenase very long chain)
- AGT (angiotensinogen)
- GNAI1 (G protein subunit alpha i1)
- MIR30C1 (microRNA 30c-1)
- SREBF2 (sterol regulatory element binding transcription factor 2)
- MIR342 (microRNA 342)
- DGKQ (diacylglycerol kinase theta)
- ARV1 (ARV1 fatty acid homeostasis modulator)
- MBTPS2 (membrane bound transcription factor peptidase, site 2)
- MAPK1 (mitogen-activated protein kinase 1)
- AGTR1 (angiotensin II receptor type 1)
- ABCG4 (ATP binding cassette subfamily G member 4)
- STARD4 (StAR related lipid transfer domain containing 4)
- SREBF1 (sterol regulatory element binding transcription factor 1)
- KPNB1 (karyopherin subunit beta 1)
- FMO5 (flavin containing dimethylaniline monoxygenase 5)
- LPCAT3 (lysophosphatidylcholine acyltransferase 3)
- SEC14L2 (SEC14 like lipid binding 2)
- EPHX2 (epoxide hydrolase 2)
- NR1H4 (nuclear receptor subfamily 1 group H member 4)
- MIR27B (microRNA 27b)
